LCE2B (Homo sapiens): relations recorded in curated interaction databases

LCE2B interacts with ADAMTSL4 (IntAct/BioGRID) [PMID 32296183]; CRCT1 (IntAct/BioGRID) [PMID 32296183]; CYSRT1 (IntAct/BioGRID) [PMID 32296183]; DHRS1 (IntAct/BioGRID) [PMID 32296183]; ESR1 (BioGRID) [PMID 33731348]; GRN (IntAct/BioGRID) [PMID 32296183]; GUCD1 (IntAct/BioGRID) [PMID 32296183]; HOXA1 (IntAct/BioGRID) [PMID 32296183]; KRTAP1-1 (IntAct/BioGRID) [PMID 32296183]; KRTAP1-3 (IntAct/BioGRID) [PMID 32296183]; KRTAP1-5 (IntAct/BioGRID) [PMID 32296183]; KRTAP10-7 (IntAct/BioGRID) [PMID 32296183]; KRTAP10-8 (IntAct/BioGRID) [PMID 32296183]; KRTAP10-9 (IntAct/BioGRID) [PMID 32296183]; KRTAP12-1 (IntAct/BioGRID) [PMID 32296183]; KRTAP12-2 (IntAct/BioGRID) [PMID 32296183]; KRTAP12-3 (IntAct/BioGRID) [PMID 32296183]; KRTAP17-1 (IntAct/BioGRID) [PMID 32296183]; KRTAP2-3 (BioGRID) [PMID 32296183]; KRTAP2-4 (IntAct/BioGRID) [PMID 32296183]; KRTAP26-1 (IntAct/BioGRID) [PMID 32296183]; KRTAP3-1 (IntAct/BioGRID) [PMID 32296183]; KRTAP3-3 (IntAct/BioGRID) [PMID 32296183]; KRTAP4-12 (IntAct/BioGRID) [PMID 32296183]; KRTAP4-2 (IntAct/BioGRID) [PMID 32296183].
LCE2B interacts with KRTAP4-4 (IntAct/BioGRID) [PMID 32296183]; KRTAP4-5 (IntAct/BioGRID) [PMID 32296183]; KRTAP5-2 (IntAct/BioGRID) [PMID 32296183]; KRTAP5-7 (IntAct/BioGRID) [PMID 32296183]; KRTAP5-9 (IntAct/BioGRID) [PMID 32296183]; KRTAP6-2 (IntAct/BioGRID) [PMID 32296183]; KRTAP6-3 (BioGRID) [PMID 32296183]; KRTAP9-2 (IntAct/BioGRID) [PMID 32296183]; KRTAP9-3 (IntAct/BioGRID) [PMID 32296183]; KRTAP9-8 (IntAct/BioGRID) [PMID 32296183]; LCE1A (IntAct/BioGRID) [PMID 32296183]; LCE1B (IntAct/BioGRID) [PMID 32296183]; LCE1C (IntAct/BioGRID) [PMID 32296183]; LCE1D (IntAct/BioGRID) [PMID 32296183]; LCE1E (IntAct/BioGRID) [PMID 32296183]; LCE1F (IntAct/BioGRID) [PMID 32296183]; LCE2A (IntAct/BioGRID) [PMID 32296183]; LCE2C (IntAct/BioGRID) [PMID 32296183]; LCE2D (IntAct/BioGRID) [PMID 32296183]; LCE3A (IntAct/BioGRID) [PMID 32296183]; LCE3D (IntAct/BioGRID) [PMID 32296183]; LCE4A (IntAct/BioGRID) [PMID 32296183]; LCE5A (IntAct/BioGRID) [PMID 32296183]; MDFI (IntAct/BioGRID) [PMID 32296183]; NBPF19 (BioGRID) [PMID 32296183].
LCE2B interacts with NECTIN2 (IntAct/BioGRID) [PMID 32296183]; NOTCH2NLA (BioGRID) [PMID 32296183]; NOTCH2NLC (IntAct) [PMID 32296183]; NR4A3 (IntAct/BioGRID) [PMID 32296183]; OTX1 (IntAct/BioGRID) [PMID 32296183]; PLA2G10 (IntAct/BioGRID) [PMID 32296183]; PLAC8 (BioGRID) [PMID 32296183]; PLSCR3 (IntAct/BioGRID) [PMID 32296183]; PLSCR4 (IntAct/BioGRID) [PMID 32296183]; PRNP (BioGRID) [PMID 36543142]; RGS17 (IntAct/BioGRID) [PMID 32296183]; RGS20 (IntAct/BioGRID) [PMID 32296183]; RNF4 (IntAct/BioGRID) [PMID 32296183]; SPRED2 (IntAct/BioGRID) [PMID 32296183]; SPRY3 (IntAct/BioGRID) [PMID 32296183]; TGFB1 (IntAct/BioGRID) [PMID 32296183]; TRIM42 (IntAct/BioGRID) [PMID 32296183]; TSPAN4 (IntAct/BioGRID) [PMID 32296183].